Organism: Homo sapiens
Source: DSigDB
Evidence: ChEMBL activity

Targets (1):
- ADRB1 (adrenoceptor beta 1)

Compound: practolol
